# transmembrane receptor protein tyrosine kinase inhibitor activity

Organism: Homo sapiens
Source: Gene Ontology annotations
Aspect: molecular function
Evidence codes: IDA direct assay

Binds to and stops, prevents or reduces the activity of a transmembrane receptor protein tyrosine kinase.

Genes annotated directly (2):
- PTPRB (protein tyrosine phosphatase receptor type B): enables, IDA (has input TEK) PMID:29358379
- LILRB4 (leukocyte immunoglobulin like receptor B4): enables, IDA (has input PTPN6) PMID:9151699

Identifier: GO:0030293
Parent terms: is a protein tyrosine kinase inhibitor activity; is a signaling receptor inhibitor activity
